# dilated heart right atrium

Organism: Mus musculus (genes given as human orthologs)
Source: Harmonizome dataset MPO Gene-Phenotype Associations
Set type: phenotype
Association: gene-phenotype associations from phenotyping studies of knockout mice
Measurement: association by various assays depending on phenotype

the luminal space of the right upper chamber of the heart is increased in volume or area, usually with an increase in contained fluid (Mammalian Phenotype Ontology, MP_0004062)

Genes (7):
CRKL, MYH10, GRK2, SEMA3A, SPEG, SRSF10, JARID2

Link: http://www.informatics.jax.org/searches/Phat.cgi?id=MP:0004062
